# mRNA pseudouridine synthesis

Organism: Arabidopsis thaliana
Source: Gene Ontology annotations
Aspect: biological process
Evidence codes: IBA biological aspect of ancestor

The intramolecular conversion of uridine to pseudouridine in an mRNA molecule.

Genes annotated directly: involved in, IBA (4):
- AT1G76120 (Pseudouridine synthase family protein)
- AT2G30320 (Pseudouridine synthase family protein)
- AT5G35400 (Pseudouridine synthase family protein)
- NAP57 (homologue of NAP57)

Identifier: GO:1990481
Synonyms: mRNA pseudouridylation
Parent terms: is a pseudouridine synthesis; is a mRNA modification
